Factor: H1-6 (H1.6 linker histone, cluster member)
Species: Homo sapiens
Database: GTRD 20.06
Method: at least one ChIP-seq meta-cluster of the factor in the promoter, -1000 to +100 bp from the transcription start site

Bound genes (596):
A1BG-AS1, ABCD4, AC005332.1, AC005614.1, AC007292.3, AC008555.3, AC010271.2, AC016257.1, AC020910.5, AC025283.2, AC027449.1, AC034114.2, AC073263.1, AC116021.1, AC120024.1, ACBD3, ACHE, ACTA1, ACTR3C, ADAMTS15, ADAT2, ADCY7, ADM5, AF038458.2, AFAP1L2,
AFDN, AIMP1, AKR1E2, AKT2, AL021878.2, AL035250.2, AL049780.2, AL137798.1, AL138831.1, AL162171.1, AL365436.2, AL450344.3, ALDH7A1, ALG12, ALKBH3, ALOX12B, AMZ2, ANKRD13B, ANP32E, ANXA4, AP002807.1, AP2S1, APLP1, ARFGAP2, ARFIP1,
ARHGEF1, ARMC8, ASXL1, ATF3, ATF5, ATG2B, ATP1B1, ATXN1, ATXN7L1, AURKA, AURKAIP1, AVPR1A, B4GALT7, BCAT2, BLCAP, BX323046.1, C19orf47, C19orf48P, C1orf220, C1orf226, C1orf56, C6orf120, C9orf43, CA11, CA4,
CALM1, CALR, CAPN1, CAPN1-AS1, CASKIN2, CATSPERG, CCDC124, CCDC175, CCDC88C, CCDC88C-DT, CCN1, CCNK, CD81, CDHR3, CDK13, CDK9, CDR2-DT, CEACAM1, CEACAM16-AS1, CEACAM21, CELF1, CEP57, CHD1L, CHRNA2, CIC,
CNBD2, CNTN2, COA4, COL1A1, COPS7B, COQ8A, CORO7, COX20, CPEB3, CPNE1, CR559946.1, CRIP1, CROCC, CRYBB2P1, CRYGN, CSE1L-DT, CSTF1, CXorf58, CYP2S1, CYTH2, DCAF5, DDHD1, DDHD1-DT, DDR1, DHX32,
DIO3OS, DLST, DMAC2, DMRTC2, DNMT3B, DNTTIP1, DPM1, DPY19L3, DUSP6, DYNLRB1, ECH1, ECI2, ECI2-DT, EEF1A1, EEF1E1, EGLN2, EHHADH, EIF2B2, EIF2D, ELFN1-AS1, ELOA-AS1, EMC10, EML1, ENSG00000111850, ENSG00000120341,
ENSG00000130703, ENSG00000197912, ENSG00000200084, ENSG00000213018, ENSG00000214200, ENSG00000218018, ENSG00000218073, ENSG00000220734, ENSG00000223401, ENSG00000226803, ENSG00000227644, ENSG00000230124, ENSG00000230558, ENSG00000231072, ENSG00000231154, ENSG00000232185, ENSG00000233974, ENSG00000235663, ENSG00000235994, ENSG00000237499, ENSG00000237682, ENSG00000238150, ENSG00000245468, ENSG00000246250, ENSG00000249085,
ENSG00000250519, ENSG00000254027, ENSG00000254140, ENSG00000254678, ENSG00000254706, ENSG00000255122, ENSG00000258615, ENSG00000258734, ENSG00000261242, ENSG00000261647, ENSG00000263809, ENSG00000264187, ENSG00000265257, ENSG00000265883, ENSG00000267144, ENSG00000267640, ENSG00000268034, ENSG00000268660, ENSG00000268723, ENSG00000268797, ENSG00000269037, ENSG00000269179, ENSG00000269236, ENSG00000270411, ENSG00000270726,
ENSG00000271180, ENSG00000271888, ENSG00000272502, ENSG00000273270, ENSG00000278543, ENSG00000279212, ENSG00000279329, ENSG00000279444, ENTPD1-AS1, EPB41L2, EPS8L1, EPSTI1, ESYT3, EWSR1, FABP5, FAM133FP, FAM76B, FBRS, FBXO28, FCRLB, FEZF1-AS1, FFAR1, FIZ1, FLCN, FLOT1,
FOS, FOXM1, FOXQ1, FRG1HP, FRMD1, GARIN5A, GCNA, GEMIN7, GIT1, GMDS, GMDS-DT, GMFB, GNA12, GNG4, GPBP1, GPT, GSE1, GSTZ1, GTF3C6, H1-9P, HAND2-AS1, HEXIM1, HMGB1, HNRNPK, HNRNPU,
HOXA10, HOXB-AS3, HP1BP3, HRH3, HSPA6, HSPA9, ICA1L, IGHMBP2, IGSF9, IL4I1, INKA2, INKA2-AS1, INO80E, INTS3, IPO13, IPO9-AS1, IQCE, IRGQ, ITGAM, ITIH3, ITPKB, JARID2, KCNB1, KCNG1, KCNQ2,
KDM4C, KEAP1, KIF25, KLHL8, KLK3, KLK6, KMT5C, KYAT1, LAMP1, LAMTOR2, LARP1, LEKR1, LFNG, LGALS8, LHX9, LIG1, LIN9, LINC00904, LINC01271, LINC01531, LINC01686, LIPE, LOC100133225, LOC100420423, LOC101929609,
LOC105372430, LOC124902769, LOC646548, LPIN3, LRRC37A3, LRRC61, LRRC8A, LSM14A, LYPD4, LYPD5, MAGIX, MAP3K10, MAP4K5, MAPDA, MAPKAPK5, MAPKAPK5-AS1, MAPT, MARK4, MATCAP2, MBNL3, MGAT5B, MINK1, MIR1302-3, MIR4291, MIR4314,
MIR4530, MIR5087, MIR521-2, MIR5588, MIR6504, MIR6769B, MOCS3, MORF4L2, MPND, MPZL1, MROH3P, MRPL21, MRPS15, MT4, MTARC2, NAPA, NAPSA, NBPF1, NDUFA6-DT, NDUFV2, NECTIN2, NEGR1, NEK2, NEK2-DT, NEK9,
NFKBIB, NFKBID, NHLH1, NIT1, NNAT, NOL4L-AS1, NOM1, NOS1AP, NOSIP, NPHS1, NRBP2, NSL1, NT5C2, NTRK1, NUDC, NUP62, NVL, OTOF, OVOL3, PAAF1, PABPC4, PACS1, PACS2, PAFAH1B2, PAQR6,
PARP12, PCIF1, PCK1, PCM1, PDE4DIPP6, PDE6D, PDSS1, PEAR1, PEX3, PHACTR1, PHF19, PHF2, PHF5A, PHLDA1, PIGC, PIGQ, PITHD1, PLA2G6, PLEKHA8P1, PLK3, PLSCR1, PMP22, POLE3, PPOX, PPP1R12C,
PPP1R18, PPP1R36, PPP2R5C, PPP4R3B, PPP4R3B-DT, PPP5C, PRELID3B, PRKCH, PROX1, PROX1-AS1, PRR12, PRRC2C, PRRG2, PRSS27, PSG4, PSMC3, PTPMT1, PTPN21, QPCT, QTGAL, RAB29, RABAC1, RAPGEF1, RASAL2-AS1, RASGRP4,
RBM15, RBM42, RC3H1-DT, RDH13, REXO4, RGL2, RGS11, RGS9BP, RHBDD3, RHNO1, RMI1, RNA5S6, RNA5SP472, RNA5SP528, RNF213, RNU6-696P, RNVU1-17, RNVU1-21, RNVU1-23, RNVU1-2A, RNVU1-3, RPF1, RPL13, RPL18A, RPL26,
RPS16, RPS26P9, RPS3, RPS4X, RRP15, RTEL1, RTEL1-TNFRSF6B, SCAMP4, SCAND1, SELENBP1, SELENOOLP, SELENOW, SETD3, SGCA, SH2D2A, SH3BP5, SHKBP1, SIGLEC11, SIRT2, SLC13A3, SLC1A5, SLC2A1, SLC2A1-DT, SLC30A10, SLC44A2,
SLC50A1, SLC7A6, SLC9A1, SLFN13, SMARCD3, SMOX, SNHG11, SNORD15A, SNRNP40, SNRNP70, SNRPF, SNRPF-DT, SOCS4, SOD2, SPTBN4, SRD5A3-AS1, SRP14, SRP14-DT, SRRM5, SRSF5, SS18L2, SSR4, STARD10, STMN3, STX16,
STX16-NPEPL1, STX18, STX18-AS1, SUPT5H, SYCP1, SYTL2, SYTL4, TAB2, TAF5L, TATDN3, TBC1D17, TBCK, TBXT, TCP11L2, TEDC1, TEX14BP, TFAP2A, TFDP3, THAP12P8, TIPRL, TM4SF18-AS1, TM9SF1, TMEM147, TMEM147-AS1, TMEM165,
TMEM179, TMEM185B, TMEM222, TMEM269, TMEM9, TMPRSS4, TMPRSS6, TP53BP2, TRA2B, TRMT1, TRUB1, TTC39A, TTC7B, TUBG1, TUFT1, TULP3, TXNDC15, TYMSP2, UBE2I, UCMA, UCP2, UNC119, URB2, USE1, USP40,
VCPKMT, VPS11, VPS33A, VRK3, VRTN, VSX1, WASHC4, WDHD1, WDR27, WDR47, WFDC3, XRN2, Y_RNA, ZBTB18, ZBTB45, ZBTB46, ZBTB47, ZBTB7B, ZC3H15, ZCCHC4, ZHX3, ZNF146, ZNF180, ZNF181, ZNF200,
ZNF234, ZNF263, ZNF283, ZNF302, ZNF415, ZNF473, ZNF524, ZNF552, ZNF564, ZNF565, ZNF570, ZNF573, ZNF576, ZNF614, ZNF649, ZNF701, ZNF780A, ZNF783, ZNF813, ZSCAN18, ZSCAN22
